# Epithelioid and spindle cell nevus

Organism: Homo sapiens
Source: DisGeNET, all sources
Class: Neoplastic Process

Score 0.3 or more (1):
BAP1

Score below 0.1, mostly text-mined (20):
HRAS, BRAF, ALK, CCND1, CDKN2A, GNA11, GNAQ, IGFBP7, MYB, NRAS, PCNA, MAP2K7, PTGDS, RAF1, RNF2, RREB1, TP53, MAGI1, ZHX2, MLPH

UMLS: C0206739
